Organism: Homo sapiens
Source: Rat Genome Database disease ontology annotations
Evidence codes: IAGP association of genotype and phenotype; IEP expression pattern

Genes annotated directly (3):
- HLA-DQB1 (major histocompatibility complex, class II, DQ beta 1): IAGP PMID:14522182
- HLA-DRB1 (major histocompatibility complex, class II, DR beta 1): IAGP PMID:14522182
- FOXP3 (forkhead box P3): IEP PMID:25483347

Disease: multidrug-resistant tuberculosis
A tuberculosis that is resistant to isoniazid and rifampicin, the two most powerful first-line anti-TB drugs.
Identifier: DOID:401
Synonyms: drug-resistant tuberculosis; MDR tuberculosis; multi-drug resistant tuberculosis
Parent terms: is a tuberculosis
